# cyp2s1

Organism: Homo sapiens
Source: Harmonizome dataset GeneRIF Biological Term Annotations
Set type: biological term
Association: gene-biological term associations from literature-supported statements describing functions of genes
Measurement: association by literature curation

cytochrome P450, family 2, subfamily S, polypeptide 1. This gene encodes a member of the cytochrome P450 superfamily of enzymes. The cytochrome P450 proteins are monooxygenases which catalyze many reactions involved in drug metabolism and synthesis of cholesterol, steroids and other lipids. This protein localizes to the endoplasmic reticulum. In rodents, the homologous protein has been shown to metabolize certain carcinogens; however, the specific function of the human protein has not been determined. [provided by RefSeq, Jul 2008] (NCBI Entrez Gene Database, 29785)

Genes (2):
CYP2S1, CYP2J2
